# ICX5608971

Organism: Homo sapiens
Source: Probes & Drugs

Targets (5):
- CHRM1 (cholinergic receptor muscarinic 1): biochemical pActivity 9.4
- CHRM2 (cholinergic receptor muscarinic 2): biochemical pActivity 9.4
- CHRM3 (cholinergic receptor muscarinic 3): biochemical pActivity 9.4
- CHRM4 (cholinergic receptor muscarinic 4): biochemical pActivity 9.4
- CHRM5 (cholinergic receptor muscarinic 5): biochemical pActivity 9.4
